microRNA set: mannose trimming involved in glycoprotein ERAD pathway (GO:1904382)
Species: Homo sapiens
Database: miEAA, GO Annotations indirect mature

microRNAs (119):
- hsa-let-7a-5p
- hsa-let-7b-5p
- hsa-let-7c-5p
- hsa-let-7d-5p
- hsa-let-7e-5p
- hsa-let-7f-5p
- hsa-let-7g-5p
- hsa-let-7i-5p
- hsa-miR-1-3p
- hsa-miR-100-5p
- hsa-miR-10a-3p
- hsa-miR-10b-3p
- hsa-miR-1252-3p
- hsa-miR-125b-5p
- hsa-miR-1297
- hsa-miR-1301-3p
- hsa-miR-1304-3p
- hsa-miR-1307-5p
- hsa-miR-142-3p
- hsa-miR-1468-3p
- hsa-miR-146a-5p
- hsa-miR-146b-5p
- hsa-miR-155-5p
- hsa-miR-181b-2-3p
- hsa-miR-181b-3p
- hsa-miR-19a-5p
- hsa-miR-19b-1-5p
- hsa-miR-19b-2-5p
- hsa-miR-202-3p
- hsa-miR-204-5p
- hsa-miR-2052
- hsa-miR-2054
- hsa-miR-218-5p
- hsa-miR-25-3p
- hsa-miR-26a-5p
- hsa-miR-26b-5p
- hsa-miR-299-5p
- hsa-miR-32-5p
- hsa-miR-335-5p
- hsa-miR-34a-5p
- hsa-miR-34c-5p
- hsa-miR-3529-5p
- hsa-miR-3613-3p
- hsa-miR-363-3p
- hsa-miR-3646
- hsa-miR-3652
- hsa-miR-3668
- hsa-miR-367-3p
- hsa-miR-3688-5p
- hsa-miR-371b-5p
- hsa-miR-373-5p
- hsa-miR-379-5p
- hsa-miR-3922-5p
- hsa-miR-3927-3p
- hsa-miR-412-3p
- hsa-miR-424-3p
- hsa-miR-4251
- hsa-miR-4261
- hsa-miR-4274
- hsa-miR-4282
- hsa-miR-4330
- hsa-miR-4420
- hsa-miR-4430
- hsa-miR-4458
- hsa-miR-4465
- hsa-miR-4474-3p
- hsa-miR-449a
- hsa-miR-449b-5p
- hsa-miR-4500
- hsa-miR-4640-3p
- hsa-miR-4660
- hsa-miR-4699-3p
- hsa-miR-4732-5p
- hsa-miR-4793-3p
- hsa-miR-4799-5p
- hsa-miR-491-3p
- hsa-miR-5047
- hsa-miR-505-3p
- hsa-miR-520f-5p
- hsa-miR-539-5p
- hsa-miR-548ad-3p
- hsa-miR-548aj-5p
- hsa-miR-548au-3p
- hsa-miR-548av-5p
- hsa-miR-548aw
- hsa-miR-548c-3p
- hsa-miR-548f-5p
- hsa-miR-548g-5p
- hsa-miR-548k
- hsa-miR-548x-5p
- hsa-miR-549a-3p
- hsa-miR-5692a
- hsa-miR-5697
- hsa-miR-581
- hsa-miR-616-5p
- hsa-miR-6502-3p
- hsa-miR-6715a-3p
- hsa-miR-6727-5p
- hsa-miR-6754-3p
- hsa-miR-6757-3p
- hsa-miR-6782-3p
- hsa-miR-6792-5p
- hsa-miR-6798-3p
- hsa-miR-6815-3p
- hsa-miR-6831-5p
- hsa-miR-6832-5p
- hsa-miR-6885-3p
- hsa-miR-7108-5p
- hsa-miR-7153-5p
- hsa-miR-7162-3p
- hsa-miR-8054
- hsa-miR-888-5p
- hsa-miR-891a-3p
- hsa-miR-892b
- hsa-miR-9-5p
- hsa-miR-92a-3p
- hsa-miR-92b-3p
- hsa-miR-96-5p
- hsa-miR-98-5p
